Organism: Homo sapiens
Source: Harmonizome
curated annotations of genes with molecular functions

glycoprotein endo-alpha-1,2-mannosidase activity: MANEA
  Catalysis of the hydrolysis of the terminal alpha-glucosyl-(1,3)-mannosyl unit from Glc-Man(9)-(GlcNAc)(2) oligosaccharide component of the glycoprotein produced in the Golgi membrane. (Gene Ontology, GO_0004569)
thyrotropin-releasing hormone receptor activity: TRHR
  Combining with thyrotropin-releasing hormone to initiate a change in cell activity. (Gene Ontology, GO_0004997)
MHC class Ib receptor activity: CD160, KIR2DL4, KLRC2, LILRB1
motilin receptor binding: MLN
inositol-1,3,4,5,6-pentakisphosphate kinase activity: IP6K1, IP6K2, IP6K3, PPIP5K1, PPIP5K2
  Catalysis of the reaction: ATP + 1D-myo-inositol 1,3,4,5,6-pentakisphosphate = ADP + diphospho-1D-myo-inositol tetrakisphosphate. The isomeric configuration of diphospho-1D-myo-inositol tetrakisphosphate is unknown. (Gene Ontology, GO_0000827)
biotin-[propionyl-CoA-carboxylase (ATP-hydrolyzing)] ligase activity: HLCS
  Catalysis of the reaction: ATP + biotin + apo-(propanoyl-CoA:carbon-dioxide ligase (ADP-forming)) = AMP + diphosphate + (propanoyl-CoA:carbon-dioxide ligase (ADP-forming)). (Gene Ontology, GO_0004080)
glyoxylate oxidase activity: HAO1
  Catalysis of the reaction: glyoxylate + H(2)O + O(2) = H(2)O(2) + H(+) + oxalate. (Gene Ontology, GO_0047969)
thymidylate synthase activity: TYMS
  Catalysis of the reaction: 5,10-methylenetetrahydrofolate + dUMP = 7,8-dihydrofolate + thymidylate. (Gene Ontology, GO_0004799)
NAD+ kinase activity: NADK, NADK2
  Catalysis of the reaction: ATP + NAD(+) = ADP + 2 H(+) + NADP(+). (Gene Ontology, GO_0003951)
opioid receptor binding: GNAO1, GNAS, PDYN, PENK, PNOC
  Interacting selectively and non-covalently with an opioid receptor. (Gene Ontology, GO_0031628)
GTP cyclohydrolase binding: GCHFR
  Interacting selectively and non-covalently with a GTP cyclohydrolase. (Gene Ontology, GO_0044549)
peptide crotonyltransferase activity: EP300, KAT5
glutamate formimidoyltransferase activity: FTCD
  Catalysis of the reaction: 5-formimidoyltetrahydrofolate + L-glutamate = tetrahydrofolate + N-formimidoyl-L-glutamate. (Gene Ontology, GO_0030409)
erythropoietin receptor binding: RHEX, EPO
  Interacting selectively and non-covalently with the erythropoietin receptor. (Gene Ontology, GO_0005128)
chitobiosyldiphosphodolichol beta-mannosyltransferase activity: ALG1
  Catalysis of the reaction: GDP-mannose + chitobiosyldiphosphodolichol = GDP + beta-D-mannosylchitobiosyldiphosphodolichol. (Gene Ontology, GO_0004578)
troponin I binding: RCAN3, TNNC1, TNNT2, TNNT3
  Interacting selectively and non-covalently with troponin I, the inhibitory subunit of the troponin complex. (Gene Ontology, GO_0031013)
phosphatidylserine decarboxylase activity: SFI1
  Catalysis of the reaction: H(+) + phosphatidyl-L-serine = CO(2) + phosphatidylethanolamine. (Gene Ontology, GO_0004609)
sterol 12-alpha-hydroxylase activity: CYP8B1
  Catalysis of the reaction: a steroid + donor-H2 + O2 = 12-alpha-hydroxysteroid + H2O. (Gene Ontology, GO_0008397)
protein-propionyllysine depropionylase activity: SIRT1, SIRT7
bis(5'-adenosyl)-triphosphatase activity: ENPP4, FHIT
  Catalysis of the reaction: P(1),P(3)-bis(5'-adenosyl) triphosphate + H(2)O = ADP + AMP + 2 H(+). (Gene Ontology, GO_0047710)
ganglioside GP1c binding: PSAP
myosin tail binding: SPTBN5
  Interacting selectively and non-covalently with the tail region of a myosin heavy chain. (Gene Ontology, GO_0032029)
sterol O-acyltransferase activity: ACAT1, SOAT1, SOAT2
  Catalysis of the reaction: acyl-CoA + a sterol = CoA + a sterol ester. (Gene Ontology, GO_0004772)
retinol isomerase activity: DEGS1, RPE65
formylglycine-generating oxidase activity: SUMF1
2-hydroxy-dATP hydrolase activity: NUDT1
interleukin-18 receptor binding: IL18
  Interacting selectively and non-covalently with the interleukin-18 receptor. (Gene Ontology, GO_0045515)
peptidylglycine monooxygenase activity: PAM
  Catalysis of the reaction: peptidyl-glycine + ascorbate + O2 = peptidyl(2-hydroxyglycine) + dehydroascorbate + H2O. (Gene Ontology, GO_0004504)
calcidiol binding: GBA1LP
  Interacting selectively and non-covalently with calcidiol. (Gene Ontology, GO_1902118)
alkenylglycerophosphocholine hydrolase activity: TMEM86B
  Catalysis of the reaction: H2O + 1-(1-alkenyl)-sn-glycero-3-phosphocholine = L-1-glycero-3-phosphocholine + an aldehyde. (Gene Ontology, GO_0047408)

Collection: GO Molecular Function Annotations 2023
